# response to nematicide (GO:0093002)

Organism: Caenorhabditis elegans
Source: WormEnrichr library GO Biological Process 2018
Set type: genes annotated to a Gene Ontology biological process

Genes (11):
- ttm-2 (Protein ttm-2)
- pgp-6 (P-GlycoProtein related)
- pmk-1 (Mitogen-activated protein kinase pmk-1)
- sek-1 (Dual specificity mitogen-activated protein kinase kinase sek-1)
- kgb-1 (GLH-binding kinase 1)
- pgp-12 (P-GlycoProtein related)
- pgp-14 (P-glycoprotein 14)
- ttm-1 (Zinc transporter ttm-1)
- pgp-1 (Multidrug resistance protein pgp-1)
- nsy-1 (Mitogen-activated protein kinase kinase kinase nsy-1;mitogen-activated protein kinase kinase kinase)
- pgp-5 (P-GlycoProtein related)
